Gene list: 19930681-Table2-1
Species: Homo sapiens
Database: Harmonizome dataset GeneSigDB Published Gene Signatures
Study: PMID:19930681
Link: http://genesigdb.org/genesigdb/signaturedetail.jsp?signatureId=19930681-Table2-1
Set type: PubMedID
Association: gene-PubMedID associations by PubMedID of publication reporting gene signature
Measurement: association by data aggregation

Genes (25):
- CALU (calumenin)
- SERPINH1 (serpin family H member 1)
- DIP2B (DIP2 acetate--CoA ligase B (putative))
- KDELR3 (KDEL endoplasmic reticulum protein retention receptor 3)
- RALGPS1 (Ral GEF with PH domain and SH3 binding motif 1)
- POSTN (periostin)
- H2BC21 (H2B clustered histone 21)
- COL6A3 (collagen type VI alpha 3 chain)
- FGFR4 (fibroblast growth factor receptor 4)
- ESR1 (estrogen receptor 1)
- SELENBP1 (selenium binding protein 1)
- CLIP4 (CAP-Gly domain containing linker protein family member 4)
- CYB5A (cytochrome b5 type A)
- BMI1 (BMI1 proto-oncogene, polycomb ring finger)
- TUSC3 (tumor suppressor candidate 3)
- PSMB10 (proteasome 20S subunit beta 10)
- ACAD11 (acyl-CoA dehydrogenase family member 11)
- FBP1 (fructose-bisphosphatase 1)
- ACAA2 (acetyl-CoA acyltransferase 2)
- TM9SF2 (transmembrane 9 superfamily member 2)
- ZNF516 (zinc finger protein 516)
- PTMS (parathymosin)
- TAP1 (transporter 1, ATP binding cassette subfamily B member)
- LRBA (LPS responsive beige-like anchor protein)
- INPP4B (inositol polyphosphate-4-phosphatase type II B)
